T cell homeostasis
Bos taurus, Gene Ontology annotations

The process of regulating the proliferation and elimination of T cells such that the total number of T cells within a whole or part of an organism is stable over time in the absence of an outside stimulus.

Identifier: GO:0043029
Synonyms: T lymphocyte homeostasis; T-cell homeostasis; T-lymphocyte homeostasis
Parent terms: is a lymphocyte homeostasis
Child terms with annotated genes: activation-induced cell death of T cells (1)
Aspect: biological process
Evidence codes: IEA electronic annotation; ISS sequence or structural similarity

Genes annotated directly (5):
- PPP2R1A (protein phosphatase 2 scaffold subunit Aalpha): involved in, ISS
- FADD (Fas associated via death domain): involved in, ISS; IEA
- STAT5A (signal transducer and activator of transcription 5A): involved in, ISS
- PPP2CA (protein phosphatase 2 catalytic subunit alpha): involved in, ISS; IEA
- STAT5B (signal transducer and activator of transcription 5B): involved in, ISS

Genes annotated directly: involved in, IEA (5):
- NCKAP1L (NCK associated protein 1 like)
- SIT1 (signaling threshold regulating transmembrane adaptor 1)
- ZC3H8 (zinc finger CCCH-type containing 8)
- RIPK3 (receptor interacting serine/threonine kinase 3)
- GPR15LG (G protein-coupled receptor 15 ligand)

Further genes annotated to more specific terms (1):
FAS
